Gene set: LINC01258
Species: Homo sapiens
Database: Enrichr library lncHUB lncRNA Co-Expression
Set type: genes whose expression correlates most with the named gene across public RNA-seq samples
Resource: https://amp.pharm.mssm.edu/lnchub/

Genes (100):
- ABCA13 (ATP binding cassette subfamily A member 13)
- ABCC5 (ATP binding cassette subfamily C member 5)
- ABCF2 (ATP binding cassette subfamily F member 2)
- ACAP2 (ArfGAP with coiled-coil, ankyrin repeat and PH domains 2)
- ADAM23 (ADAM metallopeptidase domain 23)
- ADSL (adenylosuccinate lyase)
- ATP6V1E2 (ATPase H+ transporting V1 subunit E2)
- BCL2A1 (BCL2 related protein A1)
- BTN2A2 (butyrophilin subfamily 2 member A2)
- C10orf90 (chromosome 10 open reading frame 90)
- CAMK1G (calcium/calmodulin dependent protein kinase IG)
- CCL1 (C-C motif chemokine ligand 1)
- CCR7 (C-C motif chemokine receptor 7)
- CD80 (CD80 molecule)
- CDK2 (cyclin dependent kinase 2)
- CDK2AP1 (cyclin dependent kinase 2 associated protein 1)
- CEP19 (centrosomal protein 19)
- CHRNA6 (cholinergic receptor nicotinic alpha 6 subunit)
- CMC2 (C-X9-C motif containing 2)
- CNIH3 (cornichon family AMPA receptor auxiliary protein 3)
- CPOX (coproporphyrinogen oxidase)
- DDX55 (DEAD-box helicase 55)
- DHX37 (DEAH-box helicase 37)
- EBI3 (Epstein-Barr virus induced 3)
- EDAR (ectodysplasin A receptor)
- EIF2B1 (eukaryotic translation initiation factor 2B subunit alpha)
- ENOX2 (ecto-NOX disulfide-thiol exchanger 2)
- ENTHD1 (ENTH domain containing 1)
- FAM186A (family with sequence similarity 186 member A)
- FARP2 (FERM, ARH/RhoGEF and pleckstrin domain protein 2)
- FNTA (farnesyltransferase, CAAX box, subunit alpha)
- GOLGA7 (golgin A7)
- GPR137B (G protein-coupled receptor 137B)
- GPR150 (G protein-coupled receptor 150)
- GPR85 (G protein-coupled receptor 85)
- GTF2H3 (general transcription factor IIH subunit 3)
- H2AZ1 (H2A.Z variant histone 1)
- IFNG (interferon gamma)
- IGSF11 (immunoglobulin superfamily member 11)
- IRF4 (interferon regulatory factor 4)
- KREMEN1 (kringle containing transmembrane protein 1)
- LCTL (lactase like)
- LONRF1 (LON peptidase N-terminal domain and ring finger 1)
- LSG1 (large 60S subunit nuclear export GTPase 1)
- LZTS1 (leucine zipper tumor suppressor 1)
- MAGEA12 (MAGE family member A12)
- MDFIC2 (MyoD family inhibitor domain containing 2)
- MFSD12 (major facilitator superfamily domain containing 12)
- MIEF1 (mitochondrial elongation factor 1)
- MITF (melanocyte inducing transcription factor)
- NPL (N-acetylneuraminate pyruvate lyase)
- OR56B4 (olfactory receptor family 56 subfamily B member 4)
- OR5AN1 (olfactory receptor family 5 subfamily AN member 1)
- P2RY1 (purinergic receptor P2Y1)
- PBK (PDZ binding kinase)
- PGAP1 (post-GPI attachment to proteins inositol deacylase 1)
- PHACTR1 (phosphatase and actin regulator 1)
- PIGY (phosphatidylinositol glycan anchor biosynthesis class Y)
- PLOD3 (procollagen-lysine,2-oxoglutarate 5-dioxygenase 3)
- PMEL (premelanosome protein)
- PRDM7 (PR/SET domain 7)
- PRDM9 (PR/SET domain 9)
- PSMC2 (proteasome 26S subunit, ATPase 2)
- RAB7A (RAB7A, member RAS oncogene family)
- RILPL1 (Rab interacting lysosomal protein like 1)
- RTCB (RNA 2',3'-cyclic phosphate and 5'-OH ligase)
- RTP1 (receptor transporter protein 1)
- S100B (S100 calcium binding protein B)
- SDCBP (syndecan binding protein)
- SGK1 (serum/glucocorticoid regulated kinase 1)
- SH3TC2 (SH3 domain and tetratricopeptide repeats 2)
- SLAMF9 (SLAM family member 9)
- SLC24A5 (solute carrier family 24 member 5)
- SLC45A2 (solute carrier family 45 member 2)
- SNCA (synuclein alpha)
- SOX10 (SRY-box transcription factor 10)
- SOX2 (SRY-box transcription factor 2)
- SOX21 (SRY-box transcription factor 21)
- SPATS1 (spermatogenesis associated serine rich 1)
- STAT2 (signal transducer and activator of transcription 2)
- STX7 (syntaxin 7)
- TAP2 (transporter 2, ATP binding cassette subfamily B member)
- TBC1D7 (TBC1 domain family member 7)
- TDRD3 (tudor domain containing 3)
- TRAF1 (TNF receptor associated factor 1)
- TRAFD1 (TRAF-type zinc finger domain containing 1)
- TRPV2 (transient receptor potential cation channel subfamily V member 2)
- TSBP1 (testis expressed basic protein 1)
- TTLL4 (tubulin tyrosine ligase like 4)
- TTYH2 (tweety family member 2)
- TYR (tyrosinase)
- USP39 (ubiquitin specific peptidase 39)
- VPS33B (VPS33B late endosome and lysosome associated)
- WIPI1 (WD repeat domain, phosphoinositide interacting 1)
- WNK2 (WNK lysine deficient protein kinase 2)
- XCL1 (X-C motif chemokine ligand 1)
- XXYLT1 (xyloside xylosyltransferase 1)
- ZBTB32 (zinc finger and BTB domain containing 32)
- ZC3H11D (zinc finger CCCH-type containing 11D)
- ZNF622 (zinc finger protein 622)
